SLC9A8 (Homo sapiens): relations recorded in curated interaction databases

SLC9A8 interacts with ADGRG2 (HPRD) [PMID 15174051]; ADRA1B (HPRD) [PMID 15174051]; AGA (HPRD) [PMID 15174051]; AHSG (HPRD) [PMID 15174051]; ALB (IntAct/BioGRID/HPRD) [PMID 15174051]; AMPD3 (HPRD) [PMID 15174051]; AP1M1 (HPRD) [PMID 15174051]; AP4E1 (HPRD) [PMID 15174051]; APOA1 (HPRD) [PMID 15174051]; APOA2 (HPRD) [PMID 15174051]; APOA4 (HPRD) [PMID 15174051]; APOC1 (HPRD) [PMID 15174051]; APOC2 (HPRD) [PMID 15174051]; APOC3 (HPRD) [PMID 15174051]; APOE (HPRD) [PMID 15174051]; ATM (HPRD) [PMID 15174051]; BBC3 (HPRD) [PMID 15174051]; CABLES1 (HPRD) [PMID 15174051]; CAMTA1 (HPRD) [PMID 15174051]; CDC45 (HPRD) [PMID 15174051]; CDCP1 (HPRD) [PMID 15174051]; CEP44 (HPRD) [PMID 15174051]; CFB (HPRD) [PMID 15174051]; CFD (HPRD) [PMID 15174051]; CFH (HPRD) [PMID 15174051].
SLC9A8 interacts with CHKB (HPRD) [PMID 15174051]; CHRNA4 (BioGRID) [PMID 33961781]; CLCA2 (HPRD) [PMID 15174051]; CNOT1 (HPRD) [PMID 15174051]; CRB1 (HPRD) [PMID 15174051]; CROT (HPRD) [PMID 15174051]; CST3 (HPRD) [PMID 15174051]; CTSL (HPRD) [PMID 15174051]; DCD (HPRD) [PMID 15174051]; DERL1 (HPRD) [PMID 15174051]; DGKG (HPRD) [PMID 15174051]; DICER1 (HPRD) [PMID 15174051]; DMD (HPRD) [PMID 15174051]; EPHA7 (BioGRID) [PMID 33961781]; EPHB4 (BioGRID) [PMID 33961781]; F2 (HPRD) [PMID 15174051]; F7 (HPRD) [PMID 15174051]; FGA (HPRD) [PMID 15174051]; FN1 (HPRD) [PMID 15174051]; GABBR1 (HPRD) [PMID 15174051]; GALNT8 (BioGRID) [PMID 33961781]; GARIN5B (HPRD) [PMID 15174051]; GCN1 (HPRD) [PMID 15174051]; GFAP (HPRD) [PMID 15174051]; GJC2 (HPRD) [PMID 15174051].
SLC9A8 interacts with GRAP2 (HPRD) [PMID 15174051]; GSN (HPRD) [PMID 15174051]; HNRNPL (BioGRID) [PMID 28611215]; HP (HPRD) [PMID 15174051]; HPX (HPRD) [PMID 15174051]; IGDCC4 (HPRD) [PMID 15174051]; IGHG1 (HPRD) [PMID 15174051]; IGKC (HPRD) [PMID 15174051]; ITGA2 (HPRD) [PMID 15174051]; ITGB5 (HPRD) [PMID 15174051]; ITIH1 (HPRD) [PMID 15174051]; JARID2 (HPRD) [PMID 15174051]; KCNMA1 (HPRD) [PMID 15174051]; KLK3 (HPRD) [PMID 15174051]; KRT1 (HPRD) [PMID 15174051]; KRT10 (HPRD) [PMID 15174051]; KRT13 (HPRD) [PMID 15174051]; KRT14 (HPRD) [PMID 15174051]; KRT16 (HPRD) [PMID 15174051]; KRT5 (HPRD) [PMID 15174051]; KRT6A (HPRD) [PMID 15174051]; KRT6B (HPRD) [PMID 15174051]; KRT9 (HPRD) [PMID 15174051]; LAT (HPRD) [PMID 15174051]; LDB3 (HPRD) [PMID 15174051].
SLC9A8 interacts with MAP4K4 (BioGRID) [PMID 33961781]; MEOX2 (BioGRID) [PMID 32296183]; MIA2 (HPRD) [PMID 15174051]; MINK1 (BioGRID) [PMID 33961781]; MYH11 (BioGRID) [PMID 33961781]; MYL4 (HPRD) [PMID 15174051]; NCOA3 (HPRD) [PMID 15174051]; NLRC4 (HPRD) [PMID 15174051]; NPHS1 (HPRD) [PMID 15174051]; OBSL1 (HPRD) [PMID 15174051]; OR2T6 (HPRD) [PMID 15174051]; OR3A2 (HPRD) [PMID 15174051]; OR8D2 (HPRD) [PMID 15174051]; PALB2 (HPRD) [PMID 15174051]; PCDH1 (HPRD) [PMID 15174051]; PCED1B (HPRD) [PMID 15174051]; PDE4B (HPRD) [PMID 15174051]; PDZRN4 (HPRD) [PMID 15174051]; PEG3 (HPRD) [PMID 15174051]; PF4V1 (HPRD) [PMID 15174051]; PLA2G4F (HPRD) [PMID 15174051]; PLAG1 (HPRD) [PMID 15174051]; POU6F2 (HPRD) [PMID 15174051]; PPBP (HPRD) [PMID 15174051]; PRG4 (HPRD) [PMID 15174051].
SLC9A8 interacts with PRSS3 (HPRD) [PMID 15174051]; QTRT2 (HPRD) [PMID 15174051]; RANBP2 (HPRD) [PMID 15174051]; RANBP3 (HPRD) [PMID 15174051]; RESF1 (HPRD) [PMID 15174051]; RIGI (BioGRID) [PMID 32513696]; RLF (HPRD) [PMID 15174051]; RYR2 (HPRD) [PMID 15174051]; SACS (HPRD) [PMID 15174051]; SCAF1 (HPRD) [PMID 15174051]; SCN5A (HPRD) [PMID 15174051]; SEC61B (HPRD) [PMID 15174051]; SEMA6C (HPRD) [PMID 15174051]; SERINC1 (BioGRID) [PMID 33961781]; SERPING1 (HPRD) [PMID 15174051]; SETX (HPRD) [PMID 15174051]; SGO2 (HPRD) [PMID 15174051]; SH3BP5 (HPRD) [PMID 15174051]; SLA2 (HPRD) [PMID 15174051]; SLC1A5 (HPRD) [PMID 15174051]; SLC25A13 (HPRD) [PMID 15174051]; SORBS3 (HPRD) [PMID 15174051]; SPAST (HPRD) [PMID 15174051]; SPATA31A7 (HPRD) [PMID 15174051]; SPPL3 (BioGRID) [PMID 33961781].
SLC9A8 interacts with ST13 (HPRD) [PMID 15174051]; THRAP3 (HPRD) [PMID 15174051]; TIAM1 (HPRD) [PMID 15174051]; TLN2 (HPRD) [PMID 15174051]; TMEM115 (HPRD) [PMID 15174051]; TNKS (BioGRID) [PMID 33961781]; TRAPPC11 (HPRD) [PMID 15174051]; TSC22D1 (HPRD) [PMID 15174051]; TTN (HPRD) [PMID 15174051]; TTPAL (HPRD) [PMID 15174051]; TTR (HPRD) [PMID 15174051]; WNT3 (BioGRID) [PMID 33961781]; ZNF182 (BioGRID) [PMID 33961781]; ZNF232 (HPRD) [PMID 15174051]; ZNF268 (BioGRID) [PMID 33961781]; ZNF292 (HPRD) [PMID 15174051]; ZNF300 (BioGRID) [PMID 33961781]; ZNF397 (BioGRID) [PMID 33961781]; ZNF432 (BioGRID) [PMID 33961781]; ZNF614 (BioGRID) [PMID 33961781].